Organism: Homo sapiens
Source: Rat Genome Database disease ontology annotations
Evidence codes: IAGP association of genotype and phenotype; ISO sequence orthology

Genes annotated directly (3):
- LMNA (lamin A/C): IAGP from ClinVar; IAGP from OMIM; IAGP from ClinVar PMID:10080180; 32 more
- SYNE2 (spectrin repeat containing nuclear envelope protein 2): IAGP from ClinVar PMID:25741868
- TMEM43 (transmembrane protein 43): IAGP from ClinVar PMID:25741868

Disease: autosomal dominant Emery-Dreifuss muscular dystrophy 2
An Emery-Dreifuss muscular dystrophy that has material basis in an autosomal dominant mutation of the LMNA gene on chromosome 1q22.
Identifier: DOID:0070247
Synonyms: autosomal dominant limb-girdle muscular dystrophy type 1B; EDMD2; EMD2; Emery Dreifuss muscular dystrophy 2; Emery-Dreifuss muscular dystrophy, autosomal dominant; Hauptmann-Thannhauser muscular dystrophy
Parent terms: is a autosomal dominant limb-girdle muscular dystrophy; is a Autosomal Emery-Dreifuss Muscular Dystrophy
